# Otosclerosis familial

Organism: Homo sapiens
Source: Enrichr library Rare Diseases GeneRIF ARCHS4 Predictions
Set type: genes associated with a disease
Resource: https://www.ncbi.nlm.nih.gov/gene/about-generif

Genes (200):
A1CF, A2M, ABCC2, ACSL4, ACSS3, ADGRG6, ADH6, AGFG2, AGT, AHSG, ALB, ALDH4A1, AMBP, ANO6, ANPEP, APOA2, APOB, APOC4-APOC2, APOH, APOM, ARHGEF10L, ASGR1, ASGR2, ATRN, BCL2L2,
BOK, BPIFB2, C1orf115, C1R, C1S, C2, C2orf72, C3, C4A, C4B_2, C5, CCDC183, CDC42EP1, CFB, CFI, CHPF, COL27A1, CP, CREB3L3, CRLF1, CRYAA, CTDSP1, CYB5R3, CYP4F12, DAB2IP,
DHRS2, DPP4, DQX1, DUSP9, EFEMP2, EPAS1, EPB41L2, EPS8L2, EPS8L3, ERBB3, F11, F2, F5, FABP1, FGA, FGFR4, FGG, FGL1, FILIP1L, FKBP10, FMO5, FN1, FREM1, FTCD, FZD4,
G6PC1, GJB1, GLUD1, GNA11, GPC3, GSN, H6PD, HDLBP, HGD, HLF, HNF4A, HNMT, HYAL1, IGF2, IGFBP1, IL13RA1, ITGAV, ITIH2, ITIH3, KANK1, KHNYN, KIF1C, LAMB1, LAMB2, LASP1,
LGALS3BP, LGR5, LRP1, LRP5, MAN1A1, MAOB, MATN3, MGAT4B, MINK1, MLXIPL, MOGS, MST1, MST1P2, MTSS2, MTTP, MXRA8, NDST1, NFE2L1, NID1, NKD1, NOMO1, NOMO2, NOP9, NOTUM, NR0B2,
NR1H4, NUCB1, OAF, ORM2, ORMDL3, OSMR, P4HB, PAH, PC, PCK2, PCSK6, PCYT2, PEG3, PIGZ, PLOD1, POR, PPP6R2, PROC, PRODH2, PROS1, PTTG1IP, PXDC1, RAB17, RELN, RP11-404G16.2,
RP11-903H12.5, RPS6KA3, RRBP1, SDF4, SEC23A, SELENOP, SEMA4G, SERPINA1, SERPINA11, SERPINA3, SERPINA5, SERPINA7, SERPIND1, SERPINF1, SERPINF2, SH3PXD2A, SLC12A4, SLC13A5, SLC16A3, SLC17A9, SLC22A31, SLC38A3, SLC39A14, SLC39A5, SLC39A7,
SLC5A9, SMLR1, SNTB1, SNX33, SOAT2, SORBS3, SP5, SPTBN1, SURF4, TF, TGFBR2, TGFBR3, TGOLN2, TM4SF5, TM9SF4, TMBIM1, TMEM37, TMEM63B, TNS3, TRAM2, TRIM15, TSPAN9, UGT2A3, UGT2B10, VIL1
